PMC3991635 F4
Homo sapiens, Enrichr library PFOCR Pathways 2023

Study: PMC3991635
Set type: genes read from a pathway figure of a published paper
Resource: https://pfocr.wikipathways.org/

Genes (88):
- MDM2 (MDM2 proto-oncogene)
- CDKN1B (cyclin dependent kinase inhibitor 1B)
- PTTG1 (PTTG1 regulator of sister chromatid separation, securin)
- CCNB3 (cyclin B3)
- CDC25A (cell division cycle 25A)
- MAD2L2 (mitotic arrest deficient 2 like 2)
- ATR (ATR checkpoint kinase)
- HDAC2 (histone deacetylase 2)
- CDC6 (cell division cycle 6)
- PCNA (proliferating cell nuclear antigen)
- TBC1D8 (TBC1 domain family member 8)
- CDKN2C (cyclin dependent kinase inhibitor 2C)
- WEE1 (WEE1 G2 checkpoint kinase)
- TGFB1 (transforming growth factor beta 1)
- CCND3 (cyclin D3)
- CDK6 (cyclin dependent kinase 6)
- HDAC4 (histone deacetylase 4)
- BUB3 (BUB3 mitotic checkpoint protein)
- HDAC5 (histone deacetylase 5)
- MAD1L1 (mitotic arrest deficient 1 like 1)
- CDKN2D (cyclin dependent kinase inhibitor 2D)
- ESPL1 (extra spindle pole bodies like 1, separase)
- SET (SET nuclear proto-oncogene)
- E2F1 (E2F transcription factor 1)
- TP53 (tumor protein p53)
- MCM3 (minichromosome maintenance complex component 3)
- BUB1B (BUB1 mitotic checkpoint serine/threonine kinase B)
- MCM5 (minichromosome maintenance complex component 5)
- CDK4 (cyclin dependent kinase 4)
- APC (APC regulator of Wnt signaling pathway)
- CCND1 (cyclin D1)
- MAD2L1 (mitotic arrest deficient 2 like 1)
- CDKN1A (cyclin dependent kinase inhibitor 1A)
- CDC7 (cell division cycle 7)
- ATM (ATM serine/threonine kinase)
- ABL1 (ABL proto-oncogene 1, non-receptor tyrosine kinase)
- PKMYT1 (protein kinase, membrane associated tyrosine/threonine 1)
- APC2 (APC regulator of Wnt signaling pathway 2)
- GSK3B (glycogen synthase kinase 3 beta)
- CDC14B (cell division cycle 14B)
- YWHAG (tyrosine 3-monooxygenase/tryptophan 5-monooxygenase activation protein gamma)
- CDKN2B (cyclin dependent kinase inhibitor 2B)
- GADD45A (growth arrest and DNA damage inducible alpha)
- CDKN2A (cyclin dependent kinase inhibitor 2A)
- CCNE2 (cyclin E2)
- E2F2 (E2F transcription factor 2)
- CDK2 (cyclin dependent kinase 2)
- TFDP1 (transcription factor Dp-1)
- MPEG1 (macrophage expressed 1)
- MCM4 (minichromosome maintenance complex component 4)
- HDAC8 (histone deacetylase 8)
- SMAD4 (SMAD family member 4)
- EP300 (EP300 lysine acetyltransferase)
- CHEK2 (checkpoint kinase 2)
- CDH1 (cadherin 1)
- E2F4 (E2F transcription factor 4)
- E2F5 (E2F transcription factor 5)
- PRKDC (protein kinase, DNA-activated, catalytic subunit)
- CDC25B (cell division cycle 25B)
- CDC25C (cell division cycle 25C)
- PLK1 (polo like kinase 1)
- HDAC6 (histone deacetylase 6)
- CDKN1C (cyclin dependent kinase inhibitor 1C)
- CHEK1 (checkpoint kinase 1)
- CDC14A (cell division cycle 14A)
- CCNE1 (cyclin E1)
- HDAC1 (histone deacetylase 1)
- MCM6 (minichromosome maintenance complex component 6)
- RBL1 (RB transcriptional corepressor like 1)
- CCND2 (cyclin D2)
- CCNH (cyclin H)
- HDAC3 (histone deacetylase 3)
- CCNB2 (cyclin B2)
- CCNB1 (cyclin B1)
- CCNB1-PS
- MCM2 (minichromosome maintenance complex component 2)
- SMAD3 (SMAD family member 3)
- SKP2 (S-phase kinase associated protein 2)
- CCNA1 (cyclin A1)
- E2F6 (E2F transcription factor 6)
- CDC20 (cell division cycle 20)
- UBE2F (ubiquitin conjugating enzyme E2 F (putative))
- RB1 (RB transcriptional corepressor 1)
- CCNA2 (cyclin A2)
- BUB1 (BUB1 mitotic checkpoint serine/threonine kinase)
- MCM7 (minichromosome maintenance complex component 7)
- PTTG2 (pituitary tumor-transforming 2)
- E2F3 (E2F transcription factor 3)
